GO term: meiotic spindle assembly checkpoint signaling
Species: Macaca mulatta
Database: Gene Ontology annotations
Description: A signal transduction process that contributes to a meiotic spindle assembly checkpoint, that delays the metaphase/anaphase transition of a meiotic cell cycle until the spindle is correctly assembled and chromosomes are attached to the spindle.
Identifier: GO:0033316
Synonyms: meiotic spindle assembly checkpoint; signal transduction involved in meiotic spindle assembly checkpoint
Parent terms: is a meiotic spindle checkpoint signaling; is a spindle assembly checkpoint signaling
Aspect: biological process
Evidence codes: IBA biological aspect of ancestor

Genes annotated directly (1):
- TTK (TTK protein kinase): involved in, IBA
